Choriocarcinoma
Homo sapiens, Enrichr library Jensen DISEASES

Set type: genes associated with a disease
Resource: http://diseases.jensenlab.org/

Genes (16):
CSH1, CSH2, CUL7, DIO3OS, ENDOU, ERV3-1, GH2, HCG17, HSA-MIR-371A-3P, HSD11B1L, LINC00629, MIR3713, MIR503HG, PAM, SPATA9, STARD7
